# negative regulation of lipophagy

Organism: Drosophila melanogaster
Source: Gene Ontology annotations
Aspect: biological process
Evidence codes: IMP mutant phenotype

Any process that stops, prevents or reduces the frequency, rate or extent of lipophagy.

Genes annotated directly (2):
- ifc (infertile crescent): involved in, IMP PMID:28507162
- Rheb (Ras homolog enriched in brain): involved in, IMP PMID:29503179

Identifier: GO:1904503
Synonyms: down regulation of lipophagy; down-regulation of lipophagy; downregulation of lipophagy
Parent terms: is a negative regulation of macroautophagy; is a regulation of lipophagy
Regulates: negatively regulates lipophagy
